ZNF215 (zinc finger protein 215)
Homo sapiens, ChEA3 tissue library, brain

Content: genes co-expressed with the factor in samples of this tissue

Co-expressed genes (300):
TRIM60P16, RP11-445P19.2, RP11-335L23.2, GS1-388B5.2, RP11-104D21.1, RP11-216M21.8, RP11-424E7.6, ARAFP2, CH17-78J1.1, GPR31, C11orf40, HMGB1P30, RP11-292K15.2, RP3-407E4.3, IL18RAP, ZKSCAN8P2, CTD-2089O24.2, TPTE2, RP11-331H13.1, KRT18P17, OR1L1, PPP1R26P4, RP11-316M21.9, OR52N2, ZSCAN21,
CHCHD4P5, PSMC1P13, RPSAP13, IQCB1, S100A5, RP11-156P1.2, TEFM, KLHDC9, PRKY, RAD54B, WDHD1, SALL4, LRRC37A14P, NPM1, SNRPG, NUDT19, BRCC3, CYSRT1, CFAP91, PSMD11, RP5-1059H15.1, FXYD6P3, BABAM2, RPL12P40, NR6A1,
MYO1H, RPL21, VDAC1P12, AC114783.1, RTRAF, RDH5, EIF2S3, HAUS5, TOMM5, PSG3, RP5-994D16.11, ALG1L2, ORC6, AC096775.2, RPL41, PMS2P5, TMSB15A, PSMG1, SUMO1, SALL2, SNRPF, MMACHC, SKIDA1, ZNF556, TPMTP3,
B3GALT4, ZNG1C, TCP1, SDHAF3, RPL15, UBE2T, RP11-509P12.1, MACC1, IGLVVI-22-1, OR1M4P, RP11-20E23.1, KRTAP19-11P, RP4-663N10.3, OR5AP1P, GU182352.4, RFPL4AP5, GRAMD4P1, RP13-34L8.8, MTND4P18, UBE2V1P4, CT47A10, CT47A2, CT47A3, CT47A4, CT47A5,
CT47A8, CT47A9, RP5-1021I20.7, CTD-2526L21.2, RP11-541G7.4, RP11-564H18.1, RP13-324D24.1, IGHJ1P, AC005042.1, AC006499.9, AC008622.1, AC010518.2, AC011380.1, AC012363.1, AC016734.1, AC022210.1, AC026449.1, AC055866.1, AC063956.1, AC063956.2, AC069499.1, AC073130.2, AC098784.1, AC104581.1, AC105009.1,
AL135842.1, AL138751.1, AL158839.1, AL162426.1, AL356135.1, AP001888.1, CH17-184J24.5, CR759815.1, CR847794.1, CT476828.15, CT476828.7, CT476828.8, GU182339.12, GU182339.6, GU182343.5, GU182347.12, GU182352.6, GU182354.3, GU182354.5, GU182358.3, IGHD1-1, IGHD1-14, IGHD1-20, IGHD1-26, IGHD1-7,
IGHD1OR15-1A, IGHD1OR15-1B, IGHD2-15, IGHD2-2, IGHD2-21, IGHD2-8, IGHD3-16, IGHD3-22, IGHD3-3, IGHD3-9, IGHD4-11, IGHD4-17, IGHD4-23, IGHD4-4, IGHD4OR15-4A, IGHD4OR15-4B, IGHD5-12, IGHD5-18, IGHD5-24, IGHD5-5, IGHD5OR15-5A, IGHD5OR15-5B, IGHD6-13, IGHD6-19, IGHD6-25,
IGHD6-6, IGHD7-27, IGHVIII-22-2, MICG, NMTRS-TGA3-1, RP1-66C13.2, RP11-145M9.2, RP11-157B13.10, RP11-324E6.8, RP11-467N20.8, RP4-655C5.7, RP6-166C19.18, RP6-166C19.23, TEX28P1, TEX28P2, TRBD1, TRDD1, TRDD2, TRDD3, USP9YP24, VN1R105P, WI2-1043J20.1, XXBAC-BCX105G6.11, ZNF736P12Y, GU182353.5,
GU182355.5, IGLV3-30, IGHD2OR15-2A, IGHD2OR15-2B, REXO1L9P, CH17-184J24.3, CH17-184J24.4, CH17-220P3.1, CH17-220P3.2, CH17-220P3.3, RP11-1437A8.2, RP11-468N14.8, GU182360.3, ELOCP12, ELOCP6, AL049872.1, RP11-453N3.7, KRT18P53, RP11-395E19.5, IGKV2-36, TRBJ2-1, RP11-586K12.7, AC018902.1, TSPY18P, TSPY19P,
IGHVII-67-1, AC007322.5, TSPY16P, RP11-485B17.3, DUX4L1, DUX4L2, DUX4L3, DUX4L5, DUX4L6, RP11-501H19.2, CTD-3216D2.4, IGHVIII-67-3, RP11-552E4.4, RP5-1125M8.3, RP11-434J24.3, TSPY21P, AB019438.66, IGHV1-14, ELOCP35, RP11-468N14.3, RP11-373D7.1, MTND1P1, RP11-651H2.1, IGLJ4, RP11-163I18.2,
RP11-432M8.4, LL22NC03-102D1.16, RP11-413N13.1, IGHVIII-26-1, RP6-166C19.17, RP6-166C19.20, RP11-467N20.11, RP11-147B8.3, ZYXP1, RP11-790L1.3, KRTAP9-10P, AC009121.1, MTND3P7, IGHJ2P, RP11-429G17.2, IGHV3-65, RPL23AP54, IGLV3-17, RP11-109F19.1, AF196972.10, AC010518.3, RPL37P21, RP11-468N14.4, RP11-160K17.1, IGHVII-65-1,
MTND2P3, RP11-27G13.5, RP11-373F14.1, IGKV2-4, ZNF736P4Y, LCE3B, AC010655.1, RP11-390C19.1, RBMY2UP, RP11-726G23.6, RP11-284H12.1, USP9YP33, AC078974.2, RP11-32B5.4, IGKV7-3, KRTAP9-11P, RP11-56L13.6, HSFY7P, HSFY8P, CT476828.1, CT476828.10, CT476828.12, CT476828.13, CT476828.14, CT476828.16
